microRNA: mmu-miR-706
Species: Mus musculus
Database: miRecords validated targets

Validated targets (1):
- Slc3a2 (solute carrier family 3 (activators of dibasic and neutral amino acid transport), member 2): PMID 19892711
